VWC2L-IT1
Homo sapiens, Enrichr library lncHUB lncRNA Co-Expression

Set type: genes whose expression correlates most with the named gene across public RNA-seq samples
Resource: https://amp.pharm.mssm.edu/lnchub/

Genes (100):
- ACSL6 (acyl-CoA synthetase long chain family member 6)
- ACTL6B (actin like 6B)
- ADAM22 (ADAM metallopeptidase domain 22)
- ADGRB3 (adhesion G protein-coupled receptor B3)
- ADGRL3 (adhesion G protein-coupled receptor L3)
- AMER2 (APC membrane recruitment protein 2)
- APBB1 (amyloid beta precursor protein binding family B member 1)
- APC (APC regulator of Wnt signaling pathway)
- ARHGEF9 (Cdc42 guanine nucleotide exchange factor 9)
- ASTN1 (astrotactin 1)
- ATCAY (ATCAY kinesin light chain interacting caytaxin)
- ATP6V1G2 (ATPase H+ transporting V1 subunit G2)
- BAALC (BAALC binder of MAP3K1 and KLF4)
- BSN (bassoon presynaptic cytomatrix protein)
- CACNG2 (calcium voltage-gated channel auxiliary subunit gamma 2)
- CADM2 (cell adhesion molecule 2)
- CDH10 (cadherin 10)
- CLASP2 (cytoplasmic linker associated protein 2)
- CSPG5 (chondroitin sulfate proteoglycan 5)
- DENND5A (DENN domain containing 5A)
- DGKG (diacylglycerol kinase gamma)
- DNAJC18 (DnaJ heat shock protein family (Hsp40) member C18)
- DNM3 (dynamin 3)
- DRP2 (dystrophin related protein 2)
- EPN2 (epsin 2)
- ETDC (embryonic testis differentiation homolog C)
- FAM131B (family with sequence similarity 131 member B)
- FAM168A (family with sequence similarity 168 member A)
- FAM219A (family with sequence similarity 219 member A)
- GABRB1 (gamma-aminobutyric acid type A receptor subunit beta1)
- GALNT13 (polypeptide N-acetylgalactosaminyltransferase 13)
- GAREM2 (GRB2 associated regulator of MAPK1 subtype 2)
- GDAP1L1 (ganglioside induced differentiation associated protein 1 like 1)
- GNAO1 (G protein subunit alpha o1)
- GPM6A (glycoprotein M6A)
- GPR158 (G protein-coupled receptor 158)
- GPR75 (G protein-coupled receptor 75)
- GRIA1 (glutamate ionotropic receptor AMPA type subunit 1)
- GRIA3 (glutamate ionotropic receptor AMPA type subunit 3)
- GRIA4 (glutamate ionotropic receptor AMPA type subunit 4)
- GRIK2 (glutamate ionotropic receptor kainate type subunit 2)
- GRM5 (glutamate metabotropic receptor 5)
- HRH3 (histamine receptor H3)
- JPH3 (junctophilin 3)
- KCNC1 (potassium voltage-gated channel subfamily C member 1)
- KCNJ10 (potassium inwardly rectifying channel subfamily J member 10)
- KCNJ9 (potassium inwardly rectifying channel subfamily J member 9)
- KIF3A (kinesin family member 3A)
- KIF3C (kinesin family member 3C)
- KLHL32 (kelch like family member 32)
- LHFPL3 (LHFPL tetraspan subfamily member 3)
- LHFPL4 (LHFPL tetraspan subfamily member 4)
- LRRC4C (leucine rich repeat containing 4C)
- LRRTM2 (leucine rich repeat transmembrane neuronal 2)
- LRRTM3 (leucine rich repeat transmembrane neuronal 3)
- MAP1A (microtubule associated protein 1A)
- MAP2 (microtubule associated protein 2)
- MAPT (microtubule associated protein tau)
- MEGF11 (multiple EGF like domains 11)
- MMD2 (monocyte to macrophage differentiation associated 2)
- MTCL3 (MTCL family member 3)
- NAP1L3 (nucleosome assembly protein 1 like 3)
- NLGN3 (neuroligin 3)
- NRSN1 (neurensin 1)
- NRXN1 (neurexin 1)
- NRXN2 (neurexin 2)
- OPCML (opioid binding protein/cell adhesion molecule like)
- PDZD4 (PDZ domain containing 4)
- PHYHIPL (phytanoyl-CoA 2-hydroxylase interacting protein like)
- PNMA2 (PNMA family member 2)
- PPP2R2B (protein phosphatase 2 regulatory subunit Bbeta)
- RASSF2 (Ras association domain family member 2)
- RTN1 (reticulon 1)
- SCD5 (stearoyl-CoA desaturase 5)
- SCN1A (sodium voltage-gated channel alpha subunit 1)
- SCRT1 (scratch family transcriptional repressor 1)
- SEPTIN3 (septin 3)
- SEZ6L (seizure related 6 homolog like)
- SH3GL2 (SH3 domain containing GRB2 like 2, endophilin A1)
- SHC3 (SHC adaptor protein 3)
- SHISA7 (shisa family member 7)
- SLAIN1 (SLAIN family member 1)
- SLC35F1 (solute carrier family 35 member F1)
- SLC6A1 (solute carrier family 6 member 1)
- SLIT1 (slit guidance ligand 1)
- SNAP91 (synaptosome associated protein 91)
- SNTG1 (syntrophin gamma 1)
- STX1B (syntaxin 1B)
- SYNJ1 (synaptojanin 1)
- SYT11 (synaptotagmin 11)
- TMEM132B (transmembrane protein 132B)
- TMEM151B (transmembrane protein 151B)
- TMOD2 (tropomodulin 2)
- TNR (tenascin R)
- TRIM67 (tripartite motif containing 67)
- UNC13A (unc-13 homolog A)
- UNC79 (unc-79 subunit of NALCN channel complex)
- VWC2L (von Willebrand factor C domain containing 2 like)
- VXN (vexin)
- ZDHHC22 (zDHHC palmitoyltransferase 22)
